# metanephric nephron tubule morphogenesis

Organism: Canis lupus familiaris
Source: Gene Ontology annotations
Aspect: biological process
Evidence codes: IEA electronic annotation

The process in which the anatomical structures of a metanephric nephron tubule are generated and organized. A metanephric nephron tubule is an epithelial tube that is part of the metanephric nephron, the functional part of the metanephros.

Genes annotated directly (2):
- HES5 (hes family bHLH transcription factor 5): involved in, IEA
- LGR4 (leucine rich repeat containing G protein-coupled receptor 4): involved in, IEA

Further genes annotated to more specific terms (2):
PAX8, SOX9

Identifier: GO:0072282
Parent terms: is a nephron tubule morphogenesis; is a metanephric tubule morphogenesis; part of metanephric nephron tubule development; part of metanephric nephron morphogenesis
Child terms with annotated genes: metanephric nephron tubule formation (2)
